Organism: Homo sapiens
Source: Harmonizome dataset HMDB Metabolites of Enzymes
Set type: metabolite
Association: protein-metabolite associations by manual literature curation
Measurement: association by literature curation

Genes (34):
- APOA5 (apolipoprotein A5)
- LIPG (lipase G, endothelial type)
- CPT2 (carnitine palmitoyltransferase 2)
- MGLL (monoglyceride lipase)
- APOB (apolipoprotein B)
- P4HB (prolyl 4-hydroxylase subunit beta)
- PNLIP (pancreatic lipase)
- MTTP (microsomal triglyceride transfer protein)
- DGAT2 (diacylglycerol O-acyltransferase 2)
- LIPC (lipase C, hepatic type)
- MOGAT2 (monoacylglycerol O-acyltransferase 2)
- PNPLA3 (patatin like domain 3, 1-acylglycerol-3-phosphate O-acyltransferase)
- LIPA (lipase A, lysosomal acid type)
- CPT1A (carnitine palmitoyltransferase 1A)
- PLB1 (phospholipase B1)
- MOGAT1 (monoacylglycerol O-acyltransferase 1)
- APOA4 (apolipoprotein A4)
- CEL (carboxyl ester lipase)
- PNLIPRP2 (pancreatic lipase related protein 2 (gene/pseudogene))
- CETP (cholesteryl ester transfer protein)
- CPT1B (carnitine palmitoyltransferase 1B)
- APOC3 (apolipoprotein C3)
- CES1 (carboxylesterase 1)
- LIPF (lipase F, gastric type)
- LIPE (lipase E, hormone sensitive type)
- SLC27A1 (solute carrier family 27 member 1)
- APOA1 (apolipoprotein A1)
- LPL (lipoprotein lipase)
- DGAT1 (diacylglycerol O-acyltransferase 1)
- APOE (apolipoprotein E)
- PNLIPRP1 (pancreatic lipase related protein 1)
- MOGAT3 (monoacylglycerol O-acyltransferase 3)
- PNPLA4 (patatin like domain 4, phospholipase and triacylglycerol lipase)
- CD36 (CD36 molecule (CD36 blood group))

Gene list: TG(20:4(5Z,8Z,11Z,14Z)/22:5(4Z,7Z,10Z,13Z,16Z)/20:5(5Z,8Z,11Z,14Z,17Z))
Link: http://www.hmdb.ca/metabolites/HMDB54261
